Organism: Homo sapiens
Source: Rat Genome Database disease ontology annotations
Evidence codes: IAGP association of genotype and phenotype

Genes annotated directly (9):
- ATP8B1 (ATPase phospholipid transporting 8B1): IAGP from ClinVar
- MTTP (microsomal triglyceride transfer protein): IAGP from ClinVar PMID:25741868
- PDGFA (platelet derived growth factor subunit A): IAGP from ClinVar PMID:25741868
- PDIA6 (protein disulfide isomerase family A member 6): IAGP from ClinVar PMID:25741868
- PEX6 (peroxisomal biogenesis factor 6): IAGP from ClinVar PMID:15542397; IAGP from ClinVar PMID:28492532
- POLG (DNA polymerase gamma, catalytic subunit): IAGP from ClinVar PMID:11431686
- RFXAP (regulatory factor X associated protein): IAGP from ClinVar PMID:22390233
- TMEM67 (transmembrane protein 67): IAGP from ClinVar PMID:19466712
- YY1 (YY1 transcription factor): IAGP from ClinVar PMID:25741868

Disease: hepatic fibrosis
A liver disease that is characterized by an excessive accumulation of extracellular matrix proteins that results in the development of scar tissue due to chronic inflammation or damage.
Identifier: DOID:0061215
Parent terms: is a liver disease
